Organism: Homo sapiens
Source: Enrichr library lncHUB lncRNA Co-Expression
Set type: genes whose expression correlates most with the named gene across public RNA-seq samples
Resource: https://amp.pharm.mssm.edu/lnchub/

Genes (100):
- ADGRE2 (adhesion G protein-coupled receptor E2)
- AGO3 (argonaute RISC catalytic component 3)
- AGO4 (argonaute RISC component 4)
- ANKRD44 (ankyrin repeat domain 44)
- ARID1B (AT-rich interaction domain 1B)
- ARL17A (ARF like GTPase 17A)
- ARL17B (ARF like GTPase 17B)
- ARRDC5 (arrestin domain containing 5)
- ATG16L2 (autophagy related 16 like 2)
- ATP8B4 (ATPase phospholipid transporting 8B4 (putative))
- BIN2 (bridging integrator 2)
- BTBD18 (BTB domain containing 18)
- C11orf21 (chromosome 11 open reading frame 21)
- C16orf54 (chromosome 16 open reading frame 54)
- CARD8 (caspase recruitment domain family member 8)
- CCDC200 (coiled-coil domain containing 200)
- CD33 (CD33 molecule)
- CLEC12A (C-type lectin domain family 12 member A)
- CLEC12B (C-type lectin domain family 12 member B)
- CNTRL (centriolin)
- CSF3R (colony stimulating factor 3 receptor)
- DENND3 (DENN domain containing 3)
- DNAH1 (dynein axonemal heavy chain 1)
- DOCK2 (dedicator of cytokinesis 2)
- DOCK8 (dedicator of cytokinesis 8)
- EBLN2 (endogenous Bornavirus like nucleoprotein 2)
- EVI2B (ecotropic viral integration site 2B)
- FAM186B (family with sequence similarity 186 member B)
- FLT3 (fms related receptor tyrosine kinase 3)
- GAB3 (GRB2 associated binding protein 3)
- GAPT (GRB2 binding adaptor protein, transmembrane)
- GCNT7 (glucosaminyl (N-acetyl) transferase family member 7)
- HACD4 (3-hydroxyacyl-CoA dehydratase 4)
- HELB (DNA helicase B)
- HSH2D (hematopoietic SH2 domain containing)
- IKZF1 (IKAROS family zinc finger 1)
- INPP5D (inositol polyphosphate-5-phosphatase D)
- IRAK3 (interleukin 1 receptor associated kinase 3)
- ITGA4 (integrin subunit alpha 4)
- KMT2A (lysine methyltransferase 2A)
- KMT2D (lysine methyltransferase 2D)
- LINGO3 (leucine rich repeat and Ig domain containing 3)
- LRRC37A (leucine rich repeat containing 37A)
- LRRC37A2 (leucine rich repeat containing 37 member A2)
- MACROH2A1 (macroH2A.1 histone)
- MIS18BP1 (MIS18 binding protein 1)
- MPHOSPH9 (M-phase phosphoprotein 9)
- MYO1F (myosin IF)
- NAIP (NLR family apoptosis inhibitory protein)
- NCKAP1L (NCK associated protein 1 like)
- NFE2 (nuclear factor, erythroid 2)
- NKTR (natural killer cell triggering receptor)
- NPIPB5 (nuclear pore complex interacting protein family member B5)
- NPIPB6 (nuclear pore complex interacting protein family member B6)
- NPIPB8 (nuclear pore complex interacting protein family member B8)
- NPIPB9 (nuclear pore complex interacting protein family member B9)
- NUTM2G (NUT family member 2G)
- OGT (O-linked N-acetylglucosamine (GlcNAc) transferase)
- P2RX1 (purinergic receptor P2X 1)
- P2RY8 (P2Y receptor family member 8)
- PARVG (parvin gamma)
- PEAK3 (PEAK family member 3)
- PIK3CG (phosphatidylinositol-4,5-bisphosphate 3-kinase catalytic subunit gamma)
- PLCB2 (phospholipase C beta 2)
- PRAM1 (PML-RARA regulated adaptor molecule 1)
- PRKCB (protein kinase C beta)
- RAB44 (RAB44, member RAS oncogene family)
- RASGRP2 (RAS guanyl releasing protein 2)
- RASGRP4 (RAS guanyl releasing protein 4)
- RC3H1 (ring finger and CCCH-type domains 1)
- RGS18 (regulator of G protein signaling 18)
- RNF24 (ring finger protein 24)
- RPA4 (replication protein A4)
- RSKR (ribosomal protein S6 kinase related)
- S100Z (S100 calcium binding protein Z)
- SIRPB2 (signal regulatory protein beta 2)
- SPDYE1 (speedy/RINGO cell cycle regulator family member E1)
- SPDYE16 (speedy/RINGO cell cycle regulator family member E16)
- SPDYE2 (speedy/RINGO cell cycle regulator family member E2)
- SPDYE21 (speedy/RINGO cell cycle regulator family member E21)
- SPDYE2B (speedy/RINGO cell cycle regulator family member E2B)
- SPDYE5 (speedy/RINGO cell cycle regulator family member E5)
- SPDYE6 (speedy/RINGO cell cycle regulator family member E6)
- SPDYE8 (speedy/RINGO cell cycle regulator family member E8)
- SPDYE9 (speedy/RINGO cell cycle regulator family member E9)
- SPN (sialophorin)
- SYNE3 (spectrin repeat containing nuclear envelope family member 3)
- TEC (tec protein tyrosine kinase)
- TET2 (tet methylcytosine dioxygenase 2)
- TEX52 (testis expressed 52)
- TMEM71 (transmembrane protein 71)
- TNRC6B (trinucleotide repeat containing adaptor 6B)
- TSPAN32 (tetraspanin 32)
- TSSK4 (testis specific serine kinase 4)
- USP15 (ubiquitin specific peptidase 15)
- WDFY2 (WD repeat and FYVE domain containing 2)
- ZMYM6 (zinc finger MYM-type containing 6)
- ZNF169 (zinc finger protein 169)
- ZNF70 (zinc finger protein 70)
- ZNF852 (zinc finger protein 852)

Gene set: RNF216-IT1
